Gene set: Primary Immunoglobulin A Nephropathy (Disorder)
Species: Homo sapiens
Database: Harmonizome dataset DisGeNET Gene-Disease Associations
Link: https://www.disgenet.org/browser/0/1/0/C3161650
Set type: disease
Association: gene-disease associations curated from genetic association studies
Measurement: genetic association by data aggregation from genome-wide association and other genetic association studies

Genes (13):
CD19, CIC, ELANE, VEGFA, FCAR, ADM, HLA-DRB1, ACE, TGFB1, SACM1L, REN, HLA-DPB1, IL10
